protein localization to chromosome (GO:0034502)
Caenorhabditis elegans, WormEnrichr library GO Biological Process AutoRIF

Set type: genes linked to the term through PubMed papers that mention both

Genes (208):
aex-3, air-1, air-2, anc-1, ari-1.1, atn-1, baf-1, bir-1, brc-1, brd-1, bub-1, calf-1, cav-2, ccep-290, cdc-48.1, cdc-48.2, cdc-73, cdk-1, ced-9, cgh-1, che-12, cil-7, cls-2, cog-1, cogc-1,
cogc-3, comp-1, cosa-1, csc-1, csq-1, ctr-9, cyk-1, daf-16, daf-3, daf-4, daf-7, dhcr-24, dpy-17, dpy-26, dpy-27, dpy-30, dsb-1, dsb-2, dyf-11, eat-16, egl-1, egl-10, egl-30, egl-4, ego-1,
emr-1, evl-14, exc-7, F46C5.9, gei-17, goa-1, gpa-16, gpb-2, gpr-1, gpr-2, gpx-3, gsp-1, gsp-2, gsp-3, gsp-4, hal-3, hcp-3, hcp-4, him-10, him-14, him-17, him-3, him-6, him-8, htp-3,
htz-1, icp-1, igdb-2, ima-1, ima-2, ima-3, insc-1, jmjd-2, kin-19, kin-3, klp-18, klp-6, lab-1, lem-2, lem-3, leo-1, let-23, lig-4, lin-35, lin-5, lmn-1, lov-1, mab-21, mdf-1, mdf-2,
mei-1, mel-28, mes-1, mes-2, mes-3, mes-4, mes-6, mesp-1, mig-17, mix-1, msh-5, nekl-1, nex-1, nex-2, nex-3, nit-1, nos-1, nos-2, nos-3, npp-11, npp-15, npp-19, npp-8, odr-4, odr-8,
ooc-3, osm-3, pad-2, pafo-1, par-3, pde-6, pdl-1, pha-1, pkc-1, pph-4.1, pph-4.2, pph-5, prde-1, prom-1, pyr-1, rab-3, rad-51, ran-1, rec-8, rrp-1, rtfo-1, san-1, scc-3, sdc-2, sdc-3,
sel-1, sel-12, sep-1, set-1, set-2, sfa-1, sgo-1, skp-1, smc-4, smo-1, snpc-4, spd-5, spe-27, spe-4, spe-44, spe-47, spe-6, spo-11, sqv-7, src-1, sun-1, sup-35, sup-36, sup-37, syp-2,
syp-3, syp-4, T16G12.1, tac-1, tank-1, tlk-1, toe-2, txl-1, ubc-18, unc-104, unc-2, unc-31, unc-36, unc-53, unc-64, unc-68, unc-71, unc-75, unc-84, vgln-1, wdr-46, wrm-1, xbx-1, xnd-1, xol-1,
xpf-1, xpo-7, zen-4, zhp-3, zip-3, zyg-1, zyg-12, zyg-9
